Organism: Homo sapiens
Source: ChEA3 tissue library, other lower GI
Content: genes co-expressed with the factor in samples of this tissue

Co-expressed genes (300):
DLX6 DLX5 SMIM22 SVIP SERINC2 HOXB7 HOXB6 PLPP2 MSX1 NPDC1 ARHGAP8 UCP2 LIMS4 NHERF2 RP3-454G6.2 BEX5 PPP1R13L CAPS HOXB5 ORMDL2 CDK2AP2 PIERCE1 PORCN DNAJB13 ZNF321P
DMKN MT-ND3 CRIP2 LRRC46 MUC1 PLIN5 WFDC2 HOXB4 CITED4 RASSF7 KRTCAP3 CCNO SLC25A35 CFAP157 CFAP65 ID1 MAGIX HID1 GPAA1P2 TMC4 LRTOMT RNASET2 NEIL1 STXBP2 TMEM134
SYNGR2 BASP1P1 IFT27 CFAP276 RIIAD1 ICA1 HOATZ SPA17 CFAP53 ECI1 NAPSB DBNDD1 OCEL1 PRR29 CIMIP1 ZMYND8 STPG1 LARP1B SYNE4 HDHD3 COX17 EBP CIMAP3 TSPAN1 CNKSR1
TMEM190 RHEX SEC11C PSENEN GPAA1P1 MANSC1 RP11-331G2.6 BICDL2 ISG20 ZDHHC8BP PAX2 CIMIP2A MFSD2A LIMS3 GMNN RHPN1 SYTL1 CETN2 CIMIP2C ZDHHC12 CAPSL CFAP100 MAGI1 TMEM192 IFI27
NCALD WWC1 CCDC24 TPPP3 HEY2 ASPSCR1 TSTD1 TMSB10 ESRP2 SELENOS PRR34 PHYHD1 RNF8 SDF2L1 DNAAF1 SPMIP6 CPTP TEKT2 DYNC2I1 CRIP1 ZNF821 CLBA1 LARGE2 ASRGL1 TUBB4B
C11orf52 CYB561 MT-ND4L TMEM156 SYAP1 KRT8P28 CLPTM1L CABP4 AP1M2 FOXJ1 LRRC36 NOXA1 AL928654.7 SERPINA6 MIF ATP5ME LRG1 VAMP8 DNAI2 CMTM7 WDR93 CFAP45 CRACR2B FAM174B GIGYF2
HEBP2 GLTP CIMAP1B SPDEF SPOUT1 KIF27 SH2D3A ZMYND10 IFT54 DRC7 DNAJC15 JHY CFAP90 GTF3C6 HOXB8 KDM4B CFHR1 DENND6B MGST2 OFD1 ATP8B3 SLPI RP11-467J12.4 PALM3 TEC
ILDR1 HNRNPM AP1S3 MAP7 CLDN3 CFAP57 ANKRD66 ZRSR2 ARSD PRR36 PLCB4 PRSS16 PCBD1 ODAD4 DTX2 VMAC DNAI1 CFAP251 MT1F PTPN6 PMS2P1 FHAD1 EPS8L1 CTB-134H23.3 MRPL41
MIEN1 ZC2HC1C FAM81B SNX22 KRT7 ZFHX2 ROPN1L PRRG3 ANKRD37 GPT2 DOCK8-AS1 DYDC2 RAB25 HMGB3 EMX2 FAM133B PPP5D1P SPAG8 H2AC19 DNALI1 OCIAD2 MT2A NDUFV3 SPAG4 DHRS7B
ELAPOR1 SLTM DUSP23 RAD9A SH3GLB2 EFCAB12 MTCO2P22 ARHGEF35 ATP5F1E EIF3J HES2 PPP1R13B RP11-435I10.4 CTRC MTDH GCAT NUDT17 S100A11 DNAAF8 MORN5 TEKT1 CICP27 NEK8 KLK11 EIF5B
TM7SF2 CFAP144 RALY PROSER2 KRT19 DNAAF4 DYNLRB2 GALE BCAP31 TAF1D SLC25A39 SYF2 RASEF MTCO3P22 AC006978.6 GJB1 LTBR P2RY11 LYPLA2 PNPT1 ERLN ARPC5L CNOT11 SPATA33 NEK5
CUEDC1 SAXO4 SMARCA4 POC1B-GALNT4 CCDC33 MT1E ABHD11 ARRDC1 PIDD1 RPS6KA2 DGLUCY BRICD5 B3GALT4 GPS2 RP11-710M11.1 C1orf35 ECSCR MAPK9 PRRG2 EFNA4 WDR97 RP11-566K19.12 MT1M SLC46A2 CCDC78

Transcription factor: FOXA2 (forkhead box A2)
